workers
Homo sapiens, Harmonizome dataset GeneRIF Biological Term Annotations

Set type: biological term
Association: gene-biological term associations from literature-supported statements describing functions of genes
Measurement: association by literature curation

Genes (84):
- ACE (angiotensin I converting enzyme)
- ADRB2 (adrenoceptor beta 2)
- AHR (aryl hydrocarbon receptor)
- ALAD (aminolevulinate dehydratase)
- ALOX5 (arachidonate 5-lipoxygenase)
- ANXA5 (annexin A5)
- APEX1 (apurinic/apyrimidinic endodeoxyribonuclease 1)
- APOE (apolipoprotein E)
- ARL6IP5 (ARF like GTPase 6 interacting protein 5)
- AS3MT (arsenite methyltransferase)
- BSG (basigin (Ok blood group))
- CASP8 (caspase 8)
- CCND1 (cyclin D1)
- CD14 (CD14 molecule)
- CDKN1A (cyclin dependent kinase inhibitor 1A)
- CDKN2A (cyclin dependent kinase inhibitor 2A)
- CDKN2B (cyclin dependent kinase inhibitor 2B)
- COPA (coat protein complex I subunit alpha)
- CP (ceruloplasmin)
- CRP (C-reactive protein)
- CYP1A1 (cytochrome P450 family 1 subfamily A member 1)
- CYP1A2 (cytochrome P450 family 1 subfamily A member 2)
- CYP1B1 (cytochrome P450 family 1 subfamily B member 1)
- CYP2E1 (cytochrome P450 family 2 subfamily E member 1)
- CYP2F1 (cytochrome P450 family 2 subfamily F member 1)
- EPHX1 (epoxide hydrolase 1)
- ERCC2 (ERCC excision repair 2, TFIIH core complex helicase subunit)
- ERCC3 (ERCC excision repair 3, TFIIH core complex helicase subunit)
- ERCC4 (ERCC excision repair 4, endonuclease catalytic subunit)
- FAS (Fas cell surface death receptor)
- FASLG (Fas ligand)
- FN1 (fibronectin 1)
- GHRL (ghrelin and obestatin prepropeptide)
- GNB3 (G protein subunit beta 3)
- GNMT (glycine N-methyltransferase)
- GPT (glutamic--pyruvic transaminase)
- GSTM1 (glutathione S-transferase mu 1)
- GSTP1 (glutathione S-transferase pi 1)
- GSTT1 (glutathione S-transferase theta 1)
- GYPA (glycophorin A (MNS blood group))
- HLA-B (major histocompatibility complex, class I, B)
- HP (haptoglobin)
- HSPA4 (heat shock protein family A (Hsp70) member 4)
- IFNG (interferon gamma)
- IL10 (interleukin 10)
- IL18 (interleukin 18)
- IL1RN (interleukin 1 receptor antagonist)
- IL4 (interleukin 4)
- IL6 (interleukin 6)
- KRAS (KRas proto-oncogene, GTPase)
- LY96 (lymphocyte antigen 96)
- MBL2 (mannose binding lectin 2)
- MIR149 (microRNA 149)
- MMP3 (matrix metallopeptidase 3)
- MPO (myeloperoxidase)
- MT1A (metallothionein 1A)
- MT4 (metallothionein 4)
- MTHFR (methylenetetrahydrofolate reductase)
- MUC5B (mucin 5B, oligomeric mucus/gel-forming)
- NLRP3 (NLR family pyrin domain containing 3)
- NOS3 (nitric oxide synthase 3)
- NOTCH1 (notch receptor 1)
- NQO1 (NAD(P)H quinone dehydrogenase 1)
- NR3C1 (nuclear receptor subfamily 3 group C member 1)
- PARP1 (poly(ADP-ribose) polymerase 1)
- PDCD1 (programmed cell death 1)
- PON1 (paraoxonase 1)
- PON2 (paraoxonase 2)
- SFTPA1 (surfactant protein A1)
- SLC6A4 (solute carrier family 6 member 4)
- SOD1 (superoxide dismutase 1)
- SOD2 (superoxide dismutase 2)
- SOD3 (superoxide dismutase 3)
- TF (transferrin)
- TLR4 (toll like receptor 4)
- TNF (tumor necrosis factor)
- TNFRSF1A (TNF receptor superfamily member 1A)
- TP53 (tumor protein p53)
- UGT1A7 (UDP glucuronosyltransferase family 1 member A7)
- VCAM1 (vascular cell adhesion molecule 1)
- VDR (vitamin D receptor)
- VEGFA (vascular endothelial growth factor A)
- XRCC1 (X-ray repair cross complementing 1)
- XRCC4 (X-ray repair cross complementing 4)
